# 23799049

Organism: Rattus norvegicus
Source: miEAA, miRBase Pubmed precursor

microRNAs (3):
rno-mir-486 rno-mir-676 rno-mir-1b
